# phosphatidylinositol 3-kinase activator activity

Organism: Homo sapiens
Source: Gene Ontology annotations
Aspect: molecular function
Evidence codes: IDA direct assay; IEA electronic annotation; ISS sequence or structural similarity; TAS traceable author statement

Binds to and increases the activity of a phosphatidylinositol 3-kinase (PI3K).

Genes annotated directly (6):
- PRKD1 (protein kinase D1): enables, IDA (has input PIK3C3; part of positive regulation of phosphatidylinositol 3-kinase/protein kinase B signal transduction) PMID:22095288
- AGAP2 (ArfGAP with GTPase domain, ankyrin repeat and PH domain 2): enables, TAS PMID:18374643
- FLT3 (fms related receptor tyrosine kinase 3): enables, TAS PMID:12951584
- SH3GLB1 (SH3 domain containing GRB2 like, endophilin B1): enables, IEA
- PIK3R1 (phosphoinositide-3-kinase regulatory subunit 1): enables, ISS
- IRS2 (insulin receptor substrate 2): enables, IEA

Identifier: GO:0141038
Parent terms: is a phosphatidylinositol 3-kinase regulator activity
